# eukaryotic 43s preinitiation complex

Organism: Homo sapiens
Source: Harmonizome dataset COMPARTMENTS Curated Protein Localization Evidence Scores
Set type: cellular component
Association: protein-cellular component associations by integrating evidence from manual literature curation
Measurement: association by literature curation

A protein complex composed of the 40S ribosomal subunit plus eIF1A, eIF3, and eIF2-GTP-bound methionyl-initiator methionine tRNA. (Gene Ontology, GO_0016282)

Genes (15):
DHX29, EIF3E, EIF3B, EIF3A, EIF3M, EIF3L, EIF3K, EIF3J, EIF3I, EIF3H, EIF3CL, EIF3G, EIF3D, EIF3C, EIF3F
